Organism: Candida dubliniensis CD36
Source: Gene Ontology annotations
Aspect: biological process
Evidence codes: IEA electronic annotation

Genes annotated directly (1):
- FOL1 (trifunctional dihydropteroate synthetase/dihydrohydroxymethylpterin pyrophosphokinase/dihydroneopterin aldolase): acts upstream of or within, IEA

Further genes annotated to more specific terms (5):
- MIS11 (trifunctional formate-tetrahydrofolate ligase/methenyltetrahydrofolate cyclohydrolase/methylenetetrahydrofolate dehydrogenase)
- CD36_19030 (tetrahydrofolate synthase)
- SHM1 (glycine hydroxymethyltransferase)
- CD36_54340 (GTP cyclohydrolase I)
- SHM2 (glycine hydroxymethyltransferase)

GO term: folic acid-containing compound metabolic process
The chemical reactions and pathways involving a folic acid-containing compound, i.e. any of a group of heterocyclic compounds based on the pteroic acid skeleton conjugated with one or more L-glutamic acid or L-glutamate units.
Identifier: GO:0006760
Synonyms: folate and derivative metabolic process; folate and derivative metabolism; folate-containing compound metabolic process; folate-containing compound metabolism; folic acid and derivative metabolic process; folic acid and derivative metabolism
Parent terms: is a modified amino acid metabolic process; is a pteridine-containing compound metabolic process
Child terms with annotated genes: folic acid-containing compound biosynthetic process (6); tetrahydrofolate metabolic process (4)
